microRNA set: TMEM119
Species: Homo sapiens
Database: miEAA, NPInter mature

microRNAs (4):
hsa-miR-541-3p hsa-miR-4282 hsa-miR-4323 hsa-miR-654-3p
